# 26473382

Organism: Gallus gallus
Source: miEAA, miRBase Pubmed precursor

microRNAs (3):
gga-mir-143, gga-mir-449d, gga-mir-9-4
